GO term: RNA polymerase II CTD heptapeptide repeat S5 phosphatase activity
Species: Schizosaccharomyces pombe
Database: Gene Ontology annotations
Description: Catalysis of the reaction: RNA polymerase II large subunit CTD heptapeptide repeat--phospho-L-serine (consensus YSPTSPS)(position 5) + H2O = RNA polymerase II large subunit + phosphate.
Identifier: GO:0180007
Synonyms: RNA polymerase II C-terminal domain S5 phosphatase activity
Parent terms: is a RNA polymerase II CTD heptapeptide repeat phosphatase activity
Aspect: molecular function
Evidence codes: IDA direct assay; ISS sequence or structural similarity

Genes annotated directly (2):
- psr1 (NLI-interacting factor-like phosphatase Psr1): enables, ISS
- ssu72 (RNA polymerase II CTD phosphatase Ssu72): enables, IDA (has input rpb1) PMID:33410907
